Gene list: GOBP_REGULATION_OF_RESPONSE_TO_REACTIVE_OXYGEN_SPECIES
Species: Homo sapiens
Database: MSigDB 2026.2.Hs, GO biological process
Description: regulation of response to reactive oxygen species
Exact source: GO:1901031

Members (12):
- ATOX1 (antioxidant 1 copper chaperone)
- ATP7A (ATPase copper transporting alpha)
- BMP7 (bone morphogenetic protein 7)
- CD36 (CD36 molecule (CD36 blood group))
- DHFR (dihydrofolate reductase)
- DHFRP1 (dihydrofolate reductase pseudogene 1)
- FBLN5 (fibulin 5)
- GCH1 (GTP cyclohydrolase 1)
- NFE2L2 (NFE2 like bZIP transcription factor 2)
- SESN1 (sestrin 1)
- SESN2 (sestrin 2)
- SESN3 (sestrin 3)
